# long QT syndrome 3

Organism: Danio rerio
Source: Alliance of Genome Resources disease annotations
Evidence codes: IEA electronic annotation

A long QT syndrome that has material basis in dominant inheritance of mutation in the SCN5A gene on chromosome 3p22.2.

Associated genes (2):
- scn12aa (sodium channel, voltage gated, type XII, alpha a): implicated via orthology, IEA based on Scn5a (Mmu)
- scn5lab (sodium channel, voltage gated, type V-like, alpha b): implicated via orthology, IEA based on SCN5A (Hsa), Scn5a (Mmu)

Identifier: DOID:0110646
Synonyms: Long QT Syndrome Type 3; LQT3
Parent terms: is a autosomal dominant disease; is a digenic disease; is a long QT syndrome
